cytochrome-b5 reductase activity, acting on NAD(P)H
Rattus norvegicus, Gene Ontology annotations

Catalysis of the reaction: 2 Fe(III)-[cytochrome b5] + NAD(P)H = 2 Fe(II)-[cytochrome b5] + NAD(P)+ + H+.

Identifier: GO:0004128
Parent terms: is a oxidoreductase activity, acting on NAD(P)H, heme protein as acceptor
Child terms with annotated genes: cytochrome-b5 reductase activity, acting on NADH (5)
Aspect: molecular function
Evidence codes: IBA biological aspect of ancestor; IDA direct assay; ISO sequence orthology; TAS traceable author statement

Genes annotated directly (5):
- Cyb5r1 (cytochrome b5 reductase 1): enables, IBA
- Cyb5r2 (cytochrome b5 reductase 2): enables, IBA; ISO
- Cyb5r3 (cytochrome b5 reductase 3): enables, IDA PMID:11695905; TAS PMID:2391344; IDA PMID:8812833; IDA PMID:8978818; 2 more
- Cyb5r4 (cytochrome b5 reductase 4): enables, IBA; ISO
- Por (cytochrome p450 oxidoreductase): enables, IDA PMID:16055078

Further genes annotated to more specific terms (1):
Cyb5rl
